GO term: UDP-glucose 4-epimerase activity
Species: Aspergillus nidulans FGSC A4
Database: Gene Ontology annotations
Description: Catalysis of the reaction: UDP-glucose = UDP-galactose.
Identifier: GO:0003978
Parent terms: is a racemase and epimerase activity, acting on carbohydrates and derivatives
Aspect: molecular function
Evidence codes: IBA biological aspect of ancestor; IDA direct assay; IEA electronic annotation

Genes annotated directly (2):
- ANIA_04727 (bifunctional UDP-glucose 4-epimerase/aldose 1-epimerase ugeA): enables, IDA PMID:20211750; IDA PMID:24116166; IBA; IEA
- ANIA_02951 (NAD-dependent epimerase/dehydratase family protein): enables, IBA; IEA
